# Angelman syndrome

Organism: Homo sapiens
Source: Alliance of Genome Resources disease annotations
Evidence codes: IAGP association of genotype and phenotype; IEA electronic annotation; IEP expression pattern

A syndrome that is characterized by delayed development, intellectual disability, severe speech impairment, and problems with movement and balance.

Associated genes (4):
- RNF4 (ring finger protein 4): marker, IEP PMID:15014980
- SNRPN (small nuclear ribonucleoprotein polypeptide N): implicated via orthology, IEA based on Snrpn (Mmu)
- SNURF (SNRPN upstream open reading frame): implicated via orthology, IEA based on Snrpn (Mmu)
- UBE3A (ubiquitin protein ligase E3A): implicated, IAGP PMID:8988171; IAGP; IAGP PMID:10424818 | implicated via orthology, IEA based on Ube3a (Dme), Ube3a (Mmu), Ube3a (Rno), ube3a (Dre)

Identifier: DOID:1932
Synonyms: AS; happy puppet syndrome; puppet children; puppetlike syndrome; UBE3A-RELATED CONDITION
Parent terms: is a chromosomal disease; is a syndrome; is a movement disease; is a Multiple Abnormalities
